# negative regulation of circadian rhythm

Organism: Macaca mulatta
Source: Gene Ontology annotations
Aspect: biological process
Evidence codes: IBA biological aspect of ancestor; IEA electronic annotation

Any process that stops, prevents, or reduces the frequency, rate or extent of a circadian rhythm behavior.

Genes annotated directly (1):
- PASD1 (PAS domain containing repressor 1): involved in, IBA; IEA

Genes annotated directly: involved in, IEA (5):
- CIPC (CLOCK interacting pacemaker)
- CRY1 (cryptochrome circadian regulator 1)
- CRY2 (cryptochrome circadian regulator 2)
- PIWIL2 (piwi like RNA-mediated gene silencing 2)
- SFPQ (splicing factor proline and glutamine rich)

Identifier: GO:0042754
Synonyms: down regulation of circadian rhythm; down-regulation of circadian rhythm; downregulation of circadian rhythm
Parent terms: is a regulation of circadian rhythm; is a negative regulation of biological process
Regulates: negatively regulates circadian rhythm
